# pyridoxal phosphate binding

Organism: Mus musculus
Source: Gene Ontology annotations
Aspect: molecular function
Evidence codes: IBA biological aspect of ancestor; IDA direct assay; IEA electronic annotation; IMP mutant phenotype; ISO sequence orthology; ISS sequence or structural similarity

Binding to pyridoxal 5' phosphate, 3-hydroxy-5-(hydroxymethyl)-2-methyl4-pyridine carboxaldehyde 5' phosphate, the biologically active form of vitamin B6.

Genes annotated directly (13):
- Abat (4-aminobutyrate aminotransferase): enables, IEA; ISS; IBA; ISO
- Cth (cystathionine gamma lyase): enables, IEA; ISS; IBA; ISO
- Shmt2 (serine hydroxymethyltransferase 2 (mitochondrial)): enables, IEA; IBA; ISO
- Srr (serine racemase): enables, IMP PMID:10557334; IEA; IBA; ISO
- Gldc (glycine decarboxylase): enables, ISO; IEA
- Cbs (cystathionine beta-synthase): enables, ISS; IEA; ISO
- Cisd1 (CDGSH iron sulfur domain 1): enables, ISS; IEA; ISO
- Plpbp (pyridoxal phosphate binding protein): enables, IEA; IBA
- Psat1 (phosphoserine aminotransferase 1): enables, IBA
- Alb (albumin): enables, ISS; IEA; ISO
- Shmt1 (serine hydroxymethyltransferase 1 (soluble)): enables, IDA PMID:11063567; IEA; ISS; IBA; 1 more
- Thnsl2 (threonine synthase-like 2 (bacterial)): enables, IDA PMID:17034760; IBA
- Sdsl (serine dehydratase-like): enables, ISS; ISO

Genes annotated directly: enables, IEA (30):
- Aadat (aminoadipate aminotransferase)
- Accs (1-aminocyclopropane-1-carboxylate synthase (inactive))
- Accsl (1-aminocyclopropane-1-carboxylate synthase (inactive)-like)
- Agxt2 (alanine-glyoxylate aminotransferase 2)
- Alas1 (aminolevulinic acid synthase 1)
- Alas2 (aminolevulinic acid synthase 2, erythroid)
- Csad (cysteine sulfinic acid decarboxylase)
- Etnppl (ethanolamine phosphate phospholyase)
- Gadl1 (glutamate decarboxylase-like 1)
- Gcat (glycine C-acetyltransferase (2-amino-3-ketobutyrate-coenzyme A ligase))
- Got1 (glutamic-oxaloacetic transaminase 1, soluble)
- Got1l1 (glutamic-oxaloacetic transaminase 1-like 1)
- Gpt (glutamic pyruvic transaminase, soluble)
- Gpt2 (glutamic pyruvate transaminase (alanine aminotransferase) 2)
- Kyat1 (kynurenine aminotransferase 1)
- Kyat3 (kynurenine aminotransferase 3)
- Mocos (molybdenum cofactor sulfurase)
- Mtarc1 (mitochondrial amidoxime reducing component 1)
- Mtarc2 (mitochondrial amidoxime reducing component 2)
- Nfs1 (nitrogen fixation gene 1 (S. cerevisiae))
- Oat (ornithine aminotransferase)
- Pdxdc1 (pyridoxal-dependent decarboxylase domain containing 1)
- Phykpl (5-phosphohydroxy-L-lysine phospholyase)
- Pygb (brain glycogen phosphorylase)
- Pygl (liver glycogen phosphorylase)
- Sgpl1 (sphingosine phosphate lyase 1)
- Sptlc1 (serine palmitoyltransferase, long chain base subunit 1)
- Sptlc2 (serine palmitoyltransferase, long chain base subunit 2)
- Sptlc3 (serine palmitoyltransferase, long chain base subunit 3)
- Tat (tyrosine aminotransferase)

Genes annotated directly: enables, IEA; ISO (11):
- Gad2 (glutamic acid decarboxylase 2)
- Agxt (alanine-glyoxylate aminotransferase)
- Ddc (dopa decarboxylase)
- Got2 (glutamatic-oxaloacetic transaminase 2, mitochondrial)
- Hdc (histidine decarboxylase)
- Pygm (muscle glycogen phosphorylase)
- Gad1 (glutamate decarboxylase 1)
- Pdxk (pyridoxal (pyridoxine, vitamin B6) kinase)
- Sds (serine dehydratase)
- Kynu (kynureninase)
- Pnpo (pyridoxine 5'-phosphate oxidase)

Identifier: GO:0030170
Parent terms: is a anion binding; is a vitamin B6 binding
